Gene set: abnormality of the ankles
Species: Homo sapiens
Database: Harmonizome dataset HPO Gene-Disease Associations
Link: http://compbio.charite.de/hpoweb/showterm?id=HP:0003028
Set type: phenotype
Association: gene-phenotype associations by mapping disease genes to disease phenotypes
Measurement: association by data aggregation

Genes (51):
- HDAC6 (histone deacetylase 6)
- COL6A2 (collagen type VI alpha 2 chain)
- CYP27B1 (cytochrome P450 family 27 subfamily B member 1)
- FIG4 (FIG4 phosphoinositide 5-phosphatase)
- ESCO2 (establishment of sister chromatid cohesion N-acetyltransferase 2)
- RTN2 (reticulon 2)
- SLC52A3 (solute carrier family 52 member 3)
- LIMK1 (LIM domain kinase 1)
- NOG (noggin)
- ZNF592 (zinc finger protein 592)
- SPG11 (SPG11 vesicle trafficking associated, spatacsin)
- SPART (spartin)
- SCN9A (sodium voltage-gated channel alpha subunit 9)
- KIF5A (kinesin family member 5A)
- STUB1 (STIP1 homology and U-box containing protein 1)
- COL6A3 (collagen type VI alpha 3 chain)
- WNK1 (WNK lysine deficient protein kinase 1)
- C19orf12 (chromosome 19 open reading frame 12)
- GTF2I (general transcription factor IIi)
- COL10A1 (collagen type X alpha 1 chain)
- MAFB (MAF bZIP transcription factor B)
- REEP1 (receptor accessory protein 1)
- ADGRG1 (adhesion G protein-coupled receptor G1)
- CYP2R1 (cytochrome P450 family 2 subfamily R member 1)
- GTF2IRD1 (GTF2I repeat domain containing 1)
- GBA2 (glucosylceramidase beta 2)
- CLIP2 (CAP-Gly domain containing linker protein 2)
- GDF5 (growth differentiation factor 5)
- RAB3GAP2 (RAB3 GTPase activating non-catalytic protein subunit 2)
- ZFYVE27 (zinc finger FYVE-type containing 27)
- DPM1 (dolichyl-phosphate mannosyltransferase subunit 1, catalytic)
- SLC34A3 (solute carrier family 34 member 3)
- FLNA (filamin A)
- SULF1 (sulfatase 1)
- TBL2 (transducin beta like 2)
- RFC2 (replication factor C subunit 2)
- ELN (elastin)
- CLCN5 (Cl-/H+ antiporter 5)
- MMP2 (matrix metallopeptidase 2)
- LIFR (LIF receptor subunit alpha)
- LMNA (lamin A/C)
- VDR (vitamin D receptor)
- SLCO5A1 (solute carrier organic anion transporter family member 5A1)
- KIF1A (kinesin family member 1A)
- FA2H (fatty acid 2-hydroxylase)
- BAZ1B (bromodomain adjacent to zinc finger domain 1B)
- RETREG1 (reticulophagy regulator 1)
- DAG1 (dystroglycan 1)
- COL6A1 (collagen type VI alpha 1 chain)
- CHMP1A (charged multivesicular body protein 1A)
- RAB18 (RAB18, member RAS oncogene family)
